Neuronal loss in basal ganglia
Homo sapiens, Human Phenotype Ontology gene annotations

A reduction in the number of nerve cells in the basal ganglia.

Identifier: HP:0200147
Parent terms: is a Abnormal basal ganglia morphology

Genes with this phenotype in their diseases (5):
- HTT (huntingtin): Juvenile Huntington disease (ORPHA:248111, frequent)
- IARS2 (isoleucyl-tRNA synthetase 2, mitochondrial): Leigh syndrome (ORPHA:506, occasional)
- SCO2 (synthesis of cytochrome C oxidase 2): cardioencephalomyopathy, fatal infantile, due to cytochrome c oxidase deficiency 1 (OMIM:604377)
- VRK1 (VRK serine/threonine kinase 1): pontocerebellar hypoplasia type 1A (OMIM:607596)
- MAPT (microtubule associated protein tau): supranuclear palsy, progressive, 1 (OMIM:601104)
